cytoskeletal motor activity
Danio rerio, Gene Ontology annotations

Generation of force resulting in movement, for example along a microfilament or microtubule, or in torque resulting in membrane scission or rotation of a flagellum. The energy required is obtained either from the hydrolysis of a nucleoside triphosphate or by an electrochemical proton gradient (proton-motive force).

Identifier: GO:0003774
Parent terms: is a molecular_function
Child terms with annotated genes: microfilament motor activity (30); microtubule motor activity (64)
Aspect: molecular function
Evidence codes: IEA electronic annotation

Genes annotated directly: enables, IEA (99):
cenpe kif11 kif13a kif13ba kif13bb kif14 kif15 kif16ba kif16bb kif17 kif19 kif1aa kif1ab kif1b kif1ca kif20a kif20ba kif20bb kif21a kif21b kif23 kif25 kif26aa kif26ab kif26ba
kif28 kif2a kif2c kif3a kif3ca kif3cb kif5aa kif5ab kif5ba kif5bb kif5c kif6 kif9 kifc1 kifc3 kifl myh10 myh11a myh11b myh14 myh7 myh7ba myh7bb myh7l myh9a
myh9b myha myhb myhz1.1 myhz1.1l myhz1.2 myhz1.3 myo10 myo10l1 myo10l3 myo15aa myo15ab myo15b myo16 myo18aa myo18ab myo18b myo19 myo1b myo1ca myo1cb myo1d myo1ea myo1f myo1g
myo1ha myo1hb myo3a myo3b myo5aa myo5ab myo5b myo5c myo6a myo6b myo7aa myo7ab myo7ba myo7bb myo9aa myo9ab myo9b myo9bl si:cabz01066312.1 si:ch211-257p13.3 si:ch73-375g18.1 si:dkey-26i13.8 stard9 zgc:66156

Further genes annotated to more specific terms (20):
dnah1, myl1, kif7, kif26bb, dnah3, dnah5l, kif3b, dnah6, dnhd1, dnah5, dnah10, dnah9, dync2h1, zgc:153867, dnah9l, dnah7, dnah2, dnah12, kif22, si:dkey-233k19.3
